Phenotype: Reduced prothrombin antigen
Species: Homo sapiens
Database: Human Phenotype Ontology gene annotations
Description: Reduced prothrombin antigen as measured by ELISA assay. Prothrombin is a vitamin K-dependent coagulation factor that is proteolytically cleaved to form thrombin.
Identifier: HP:0040250
Parent terms: is a Abnormality of prothrombin

Genes with this phenotype in their diseases (2):
- F2 (coagulation factor II, thrombin): Congenital factor II deficiency (ORPHA:325, very frequent)
- VKORC1 (vitamin K epoxide reductase complex subunit 1): vitamin K-dependent clotting factors, combined deficiency of, type 2 (OMIM:607473)
